Organism: Bos taurus
Source: Gene Ontology annotations
Aspect: biological process
Evidence codes: IEA electronic annotation; ISS sequence or structural similarity

Genes annotated directly (3):
- COL17A1 (collagen type XVII alpha 1 chain): involved in, ISS
- ITGB4 (integrin subunit beta 4): involved in, IEA
- LAMC1 (laminin subunit gamma 1): involved in, IEA

GO term: hemidesmosome assembly
Assembly of hemidesmosomes, integrin-containing protein complexes that bind to laminin in the basal lamina. Hemidesmosomes form the contact between the basal surface of epithelial cells and the underlying basal lamina.
Identifier: GO:0031581
Parent terms: is a cell-substrate junction assembly
